microRNA set: endonuclease activity (GO:0004519)
Species: Mus musculus
Database: miEAA, GO Annotations indirect mature

microRNAs (18):
mmu-miR-129-5p, mmu-miR-181a-5p, mmu-miR-26a-5p, mmu-miR-3102-5p, mmu-miR-329-3p, mmu-miR-33-5p, mmu-miR-362-3p, mmu-miR-450b-5p, mmu-miR-466d-5p, mmu-miR-466f, mmu-miR-466f-3p, mmu-miR-466i-3p, mmu-miR-466i-5p, mmu-miR-466k, mmu-miR-466l-5p, mmu-miR-466m-3p, mmu-miR-466o-3p, mmu-miR-675-5p
